# glial cell proliferation

Organism: Homo sapiens
Source: miEAA, miRPathDB GO Biological process mature

microRNAs (20):
hsa-miR-101-3p, hsa-miR-107, hsa-miR-130a-3p, hsa-miR-155-5p, hsa-miR-200a-3p, hsa-miR-200b-3p, hsa-miR-200c-3p, hsa-miR-203a-3p, hsa-miR-204-5p, hsa-miR-205-5p, hsa-miR-221-3p, hsa-miR-222-3p, hsa-miR-3148, hsa-miR-34a-5p, hsa-miR-34b-5p, hsa-miR-34c-5p, hsa-miR-363-3p, hsa-miR-376a-5p, hsa-miR-4278, hsa-miR-9-5p
